Organism: Mus musculus
Source: Enrichr library MGI Mammalian Phenotype 2017
Set type: genes associated with a phenotype

Genes (18):
Palb2, Ctdnep1, Cubn, Cul3, Smad2, Paxip1, Acvr1, Dhx9, Mtch2, Amn, Lin9, Sumo2, Gnpnat1, Snai1, Hnf4a, Dab2, Hsp90b1, Wnt3

Set: MP:0005030 absent amnion
